GO term: larval midgut cell programmed cell death
Species: Drosophila melanogaster
Database: Gene Ontology annotations
Description: The stage-specific programmed cell death of cells of the larval midgut, during histolysis of the larval organ.
Identifier: GO:0035096
Synonyms: larval midgut cell death; programmed cell death of larval midgut cells
Parent terms: is a programmed cell death involved in cell development; part of larval midgut histolysis
Aspect: biological process
Evidence codes: IGI genetic interaction; IMP mutant phenotype

Genes annotated directly (25):
- raptor (raptor): involved in, IMP PMID:25882046
- Uba1 (Ubiquitin activating enzyme 1): involved in, IMP PMID:23873149
- Atg12 (Autophagy-related 12): involved in, IMP PMID:23873149; IMP PMID:25882046
- Ubi-p63E (Ubiquitin-63E): involved in, IMP PMID:23873149
- Atg7 (Autophagy-related 7): involved in, IMP PMID:18056421
- Atg5 (Autophagy-related 5): involved in, IMP PMID:23873149; IMP PMID:25882046
- BRWD3 (BRWD3): involved in, IMP PMID:24374353
- Atg13 (Autophagy-related 13): involved in, IMP PMID:23873149; IMP PMID:25882046
- Atg6 (Autophagy-related 6): involved in, IMP PMID:23873149; IMP PMID:25882046
- Atg2 (Autophagy-related 2): involved in, IMP PMID:23873149; IMP PMID:25882046
- Mdh2 (Malate dehydrogenase 2): involved in, IMP PMID:24374353
- Atg101 (Autophagy-related 101): involved in, IMP PMID:25882046
- Atg1 (Autophagy-related 1): involved in, IMP PMID:23873149; IMP PMID:25882046
- Ptp52F (Protein tyrosine phosphatase 52F): involved in, IMP PMID:24550005
- Atg17 (Autophagy-related 17): involved in, IMP PMID:24419107; IMP PMID:25882046
- Atg16 (Autophagy-related 16): involved in, IMP PMID:23873149; IMP PMID:25882046
- mTor (mechanistic Target of rapamycin): involved in, IMP PMID:25882046
- TER94 (Transitional endoplasmic reticulum 94): involved in, IMP PMID:24550005
- hid (head involution defective): involved in, IGI with rpr PMID:15150408
- Pi3K59F (Phosphatidylinositol 3-kinase 59F): involved in, IMP PMID:23873149; IMP PMID:25882046
- Atg8a (Autophagy-related 8a): involved in, IMP PMID:23873149; IMP PMID:25882046
- Vps15 (Vacuolar protein sorting 15): involved in, IMP PMID:25882046
- Atg18a (Autophagy-related 18a): involved in, IMP PMID:23873149; IMP PMID:25882046
- Atg9 (Autophagy-related 9): involved in, IMP PMID:25882046
- rpr (reaper): involved in, IGI with hid PMID:15150408

Shown not to apply (3):
- Atg3 (Autophagy-related 3): involved in, IMP PMID:23873149
- Atg4a (Autophagy-related 4a): involved in, IMP PMID:23873149
- Atg7 : involved in, IMP PMID:23873149
